Organism: Canis lupus familiaris
Source: Gene Ontology annotations
Aspect: biological process
Evidence codes: IEA electronic annotation

Genes annotated directly (1):
- ALPK2 (alpha kinase 2): involved in, IEA

GO term: epicardium morphogenesis
The developmental process by which an epicardium is generated and organized.
Identifier: GO:1905223
Synonyms: heart epicardium morphogenesis; visceral serous pericardium of heart morphogenesis; visceral serous pericardium proper morphogenesis
Parent terms: is a anatomical structure morphogenesis
